Organism: Homo sapiens
Source: ChEA3 tissue library, upper GI
Content: genes co-expressed with the factor in samples of this tissue

Co-expressed genes (300):
RP11-351O1.3, RPL21P47, AKR1B1P7, MYEF2, ANK2, NONOP2, PIRT, RP11-1212A22.7, PCDHA14, RP11-289K10.1, CDH9, KCNH1, RP11-530A18.1, DCX, DAP3P1, CSNK1A1L, PPM1E, MEIS1, HOXB3, CXXC4, RAB6B, FMN2, FBP1, CAMK1G, TMTC4,
GPR22, HMGB1P28, SNAP91, NFU1P2, RP11-1415C14.3, MYT1, STXBP1, TLX3, UNC79, CLASP2, TRIM26BP, CHRM2, DCTN6, GRIK2, SCG2, RPL17P49, RP11-124G5.1, NPPA, SLC5A7, CHRFAM7A, RTN3, DLG2, FGF13, ASCL1, FNBP1L,
RTN1, CHRNA7, WASH5P, EPHA10, RAPGEF6, SSBP3, VSTM2L, DLGAP2, NNAT, DPYSL2, CACNA2D1, NECTIN3, DYNC1I2, EEF1A1P15, PLPPR5, CASD1, ARSD, RP3-514P16.1, TBX19, TIA1, MARCKSL1, DHRS4, HAND2, ASPDH, RPS26P54,
PTH2R, CNTNAP4, ZFPL1, RPS27P25, SVOP, NUP93, SNAP25, NUDT10, SATB1, SGIP1, STMN4, FAXC, MED14, TMEM59L, MOAP1, DPYSL3, SEPTIN6, TBC1D30, CADM2, LSAMP, SYT1, CHRNA3, UCHL1, TTC3, MTMR6,
ADAMTS13, GET1, SPSB4, RP11-475I24.1, AC011380.8, RPS3P6, GPRASP2, NXNL1, PODXL2, ANKRD29, CD200, GAP43, TUBA1A, STMN1, FIMP1, ELAVL3, TCF4, MESP1, AC018755.16, HMSD, RBM33, CHL1, NOL4, SKIDA1, SLC23A3,
EFNA3, PTPRG, BICD1, CADM1, DISP3, GPRIN1, ENO2, STMN2, DIRAS2, DSCAM, TRIM46, CLDN19, ATL1, ZC2HC1A, DLX2, BEX1, RP11-298C3.2, MLLT11, ZNF536, ANKRD36B, HDAC2, SOBP, TUSC1, OLFM1, TNKS,
CPLANE1, PCDHB18P, PKIA, PSIP1, ARFGEF3, CDK5R1, ALK, ZNF84, FXYD7, PIANP, FAT4, RND2, ADCY1, DEFB122, SERTAD4, SARAF, TUBB2B, TBCK, PMCHL1, PAK3, PPP2R2B, DLX5, CRB3P1, TRIM42, DNAJC24,
RP11-545J16.1, RP11-32B5.2, C19orf47, PHOX2A, SYNGR3, OR6C71P, MGA, PCDHGB2, AF165138.7, PAK5, PCDH17, APLP1, MATR3, OR5P3, TCAF1, SCG3, PDIA2, ZNF436, PTBP2, CELF3, EPHX2, NPDC1, RP11-648L3.1, SHLD2P2, FRY,
SPRYD7, FREM2, KCNK2, VPS26C, PNLDC1, TSACC, VGLL4, H3-3A, CCDC171, PHF14, ETFB, GNAO1, ZFP82, ATCAY, NICOL1, C2CD4D, ELAVL4, IFI44, CPNE8, INA, HFM1, TMEM81, SRP14, PRORY, SCG5,
NPM1P41, NKAIN1, RPL34P1, SLC18A3, RAB17, SHISA4, RBMS3, TEX10, CCDC14, OBSCN-AS1, CSRNP3, UNC80, ZEB2, CCDC112, CCDC88A, AP3B2, SYN1, SLC30A10, DDX17, DCLK1, AC005262.4, B3GALT2, CCDC82, CALM2, MEX3A,
NCAM2, TEX47, PRIMA1, PPP3CA, AMIGO3, PDLIM5, AGK, CEP89, SOX4, AC109829.1, PHOX2B, PEG3, ARL3, CPLX2, UBQLN3, PTPN4, PPP1R3E, NOL4L, SYT11, ABCA3, MUC7, COX20, MAPT, TBC1D9, RIMBP3C,
VCAN, ARL10, RP11-54O7.10, SESTD1, RUNDC3B, ARL4D, NACAD, PAH, TUBB2A, BEX4, FAIM2, CRMP1, NBEA, KALRN, TMSB10, MARCHF11, BEX2, ATP9A, TMX4, APBB2, PCDHA13, BNC2, NOL3, EID1, ATP1A3

Transcription factor: ZNF704 (zinc finger protein 704)
